# SAFB (scaffold attachment factor B)

Organism: Homo sapiens
Source: ChEA3 tissue library, colon
Content: genes co-expressed with the factor in samples of this tissue

Co-expressed genes (300):
HNRNPM SF3B2 HNRNPD DHX38 SRRT PHRF1 ANKRD11 ILF3 FTSJ3 XAB2 RP11-281P11.1 CCDC124 PNN DDX46 RBM17 SART1 ACIN1 NAT10 AC068134.10 DDX42 DNMT1 KRI1 SNAPC4 ANP32B RP11-21I4.3
CNOT3 SSRP1 PSMC3IP SRRM1 CIZ1 CHAF1A KLHDC4 PPAN-P2RY11 AATF CUEDC2 GABRQ POLR3D HSP90AB1 DDX23 MDC1 DIRAS1 LYAR SMARCB1 SFSWAP PAF1 TOP1MT AC004383.3 SNRNP200 UBE2O SRP68
U2AF2 PPRC1 NUCLEOLIN TRA2A CTD-2287O16.3 PES1 TNNT1 MRM3 AL031664.1 AC005255.3 KHSRP GPATCH4 ZNF202 TAF15 CHD5 TIMELESS MKI67 GTPBP4 ALYREF POP1 POLR2A CTC-554D6.1 MAGEB2 CCDC137 RNPS1
TCOF1 NASP USP39 JMJD6 TERF2 HNRNPDL PRMT1 RP11-156G14.6 DRC4 AC000041.8 HNRNPA2B1 PRPF8 SETD1A CHD4 YBX1 HMGB2 SAFB2 DDX54 FUBP3 TACC3 LUC7L2 ATAD3A NOP14 UBTF POM121C
EIF5B AKAP8 NALF2 SYTL3 PACSIN1 GTF3C1 NOC2L SMARCA4 LHX2 CHERP STIP1 GNB3 RP11-475I24.1 TYMS AC009299.5 EIF3A PLAC8L1 FKBP4 SF3A1 EIF4G1 EXOSC9 CCNE1 TIMM44 EZH2 LUC7L3
FUS SART3 INCENP NKX6-1 RPA1 TFAP2E RP11-787D11.1 MRFAP1 NOP2 RPL39P3 ZBED2 ZC3H13 ALKBH2 WDR46 KHDRBS1 SYN2 SFPQ HOXC9 BCCIP PSMC5 AP000275.65 DHX37 HCFC1 DAZAP1 PDCD11
SF1 AKAP12 HMGB1P5 DCAF1 DHX30 SAE1 XRCC6 MAGEA2 GOLGA8K TMEM151A ZNF384 MCM3 MEIOSIN SULT4A1 KHSRPP1 KPNB1 PARK7 RP11-17P16.2 HNRNPA3 PARP1 COX6CP1 LIG1 RBMXL2 RP11-887P2.3 MEN1
FAM3C2P YJU2 ABHD10 NAT9 KLC2 ZNF142 BCORL1 POLRMT CTCF LMNB1 NKX1-2 PABPC4 SPOUT1 KRTAP2-5P APEX1 RP11-159D12.5 RP11-673C5.1 CTB-50L17.10 PPM1G LMNB2 RP13-685P2.7 DDX1 MCM5 NME1 ZC3H18
SLC35F3 SRSF11 GNAT2 NT5C3B KIFC1 FARSA FAM24A VARS1 TGM1 CASC3 GTF2F1 TJAP1 TUBGCP3 DDX24 PARP2 ZNF385B RP11-206L10.17 RASGEF1A MTNAP1 SMARCC1 LRIT3 METAP2 FBRSL1 ENTR1 TCF3
SGTA TRIM28 HSP90AA1 AC005363.9 YLPM1 RBP7 MYBBP1A TENT4A LONP1 GBX1 UTP18 SHOX2 B4GALNT1 CCT7 YBX3 PPP1R9B BMS1 RUVBL2 QSOX2 CBX1 NAP1L4 FUBP1 RP11-382A18.3 RP11-343C2.11 PPP5C
INTS9 TXNRD3 ACTR5 LDB1 RP11-445O16.2 CLSPN POLR3G SUPT6H HCN4 TWNK HGS DAQB-331I12.15 ATN1 MAGEA3 GUCA1B M1AP RTN4RL1 LDHB POLR2KP1 ELFN2 WNT10B CNTROB THRAP3 SERBP1 TP73
NDUFAF8 FBXO41 KCNJ12 DHX34 HNRNPH3 MAP2K7 NCAPH2 UBAP2L CACNA2D2 CATSPER3 PUF60 ABCF1 TRAP1 SLC10A4 ZNF653 NUDC ANP32A PTBP1 PA2G4 MTHFD1L MCM4 DBN1 UHRF1 FRMD5 RFC4
